Compound: GARCINOLIC ACID
Species: Homo sapiens
Database: Probes & Drugs

Targets (4):
- HSD17B10 (hydroxysteroid 17-beta dehydrogenase 10): biochemical pActivity 5.1
- SLCO1B3 (solute carrier organic anion transporter family member 1B3): cellular pActivity 5.7
- ALOX12 (arachidonate 12-lipoxygenase, 12S type): biochemical pActivity 4.95
- SLCO1B1 (solute carrier organic anion transporter family member 1B1): cellular pActivity 6.06
